Organism: Homo sapiens
Source: Enrichr library Virus-Host PPI P-HIPSTer 2020
Set type: human proteins that interact, or are predicted to interact, with a virus or viral protein
Resource: http://phipster.org/

Genes (96):
- SRSF3 (serine and arginine rich splicing factor 3)
- RBM39 (RNA binding motif protein 39)
- CSNK2A1 (casein kinase 2 alpha 1)
- RBMY1E (RNA binding motif protein Y-linked family 1 member E)
- RBM15 (RNA binding motif protein 15)
- ARHGEF11 (Rho guanine nucleotide exchange factor 11)
- BRCA1 (BRCA1 DNA repair associated)
- SYVN1 (synoviolin 1)
- CELF6 (CUGBP Elav-like family member 6)
- SUPT5H (SPT5 homolog, DSIF elongation factor subunit)
- RBM38 (RNA binding motif protein 38)
- SRPK2 (SRSF protein kinase 2)
- ITGA4 (integrin subunit alpha 4)
- HNRNPR (heterogeneous nuclear ribonucleoprotein R)
- PFAS (phosphoribosylformylglycinamidine synthase)
- VCAM1 (vascular cell adhesion molecule 1)
- DIDO1 (death inducer-obliterator 1)
- BAG3 (BAG cochaperone 3)
- MEX3C (mex-3 RNA binding family member C)
- MSN (moesin)
- RBM4 (RNA binding motif protein 4)
- B2M (beta-2-microglobulin)
- TRIB3 (tribbles pseudokinase 3)
- SRC (SRC proto-oncogene, non-receptor tyrosine kinase)
- ARHGEF4 (Rho guanine nucleotide exchange factor 4)
- PUF60 (poly(U) binding splicing factor 60)
- ATM (ATM serine/threonine kinase)
- NUCLEOLIN (nucleolin multifunctional protein)
- BRDT (bromodomain testis associated)
- BOLL (boule RNA binding protein)
- RBM8A (RNA binding motif protein 8A)
- TRIM28 (tripartite motif containing 28)
- HSP90AA1 (heat shock protein 90 alpha family class A member 1)
- FUBP3 (far upstream element binding protein 3)
- ESR1 (estrogen receptor 1)
- HNRNPM (heterogeneous nuclear ribonucleoprotein M)
- NCBP1 (nuclear cap binding protein subunit 1)
- TP53 (tumor protein p53)
- RBM42 (RNA binding motif protein 42)
- SUMO2 (small ubiquitin like modifier 2)
- SBDS (SBDS ribosome maturation factor)
- CTNNB1 (catenin beta 1)
- DTX3 (deltex E3 ubiquitin ligase 3)
- SYNCRIP (synaptotagmin binding cytoplasmic RNA interacting protein)
- EEF2 (eukaryotic translation elongation factor 2)
- PABPC1 (poly(A) binding protein cytoplasmic 1)
- DIAPH1 (diaphanous related formin 1)
- LARP7 (La ribonucleoprotein 7, transcriptional regulator)
- SRSF2 (serine and arginine rich splicing factor 2)
- EZR (ezrin)
- GSK3B (glycogen synthase kinase 3 beta)
- TTN (titin)
- PTBP2 (polypyrimidine tract binding protein 2)
- HSP90AB1 (heat shock protein 90 alpha family class B member 1)
- RBM45 (RNA binding motif protein 45)
- APP (amyloid beta precursor protein)
- FN1 (fibronectin 1)
- DYNLL1 (dynein light chain LC8-type 1)
- ENAH (ENAH actin regulator)
- SF3B6 (splicing factor 3b subunit 6)
- EP300 (EP300 lysine acetyltransferase)
- CELF5 (CUGBP Elav-like family member 5)
- STAT1 (signal transducer and activator of transcription 1)
- EFTUD2 (elongation factor Tu GTP binding domain containing 2)
- HNRNPA3 (heterogeneous nuclear ribonucleoprotein A3)
- RBM25 (RNA binding motif protein 25)
- VARS1 (valyl-tRNA synthetase 1)
- ELAVL1 (ELAV like RNA binding protein 1)
- EIF3G (eukaryotic translation initiation factor 3 subunit G)
- UBD (ubiquitin like modifier D)
- GRSF1 (G-rich RNA sequence binding factor 1)
- NOL8 (nucleolar protein 8)
- EVL (Enah/Vasp-like)
- RBM44 (RNA binding motif protein 44)
- U2AF2 (U2 small nuclear RNA auxiliary factor 2)
- RPL24 (ribosomal protein L24)
- YY1 (YY1 transcription factor)
- HNRNPA1 (heterogeneous nuclear ribonucleoprotein A1)
- HNRNPA2B1 (heterogeneous nuclear ribonucleoprotein A2/B1)
- FASLG (Fas ligand)
- CD8A (CD8 subunit alpha)
- LRRK2 (leucine rich repeat kinase 2)
- STAT3 (signal transducer and activator of transcription 3)
- GRB2 (growth factor receptor bound protein 2)
- PABPC4L (poly(A) binding protein cytoplasmic 4 like)
- RCAN1 (regulator of calcineurin 1)
- HNRNPA0 (heterogeneous nuclear ribonucleoprotein A0)
- FHL2 (four and a half LIM domains 2)
- HNRNPDL (heterogeneous nuclear ribonucleoprotein D like)
- CDK2 (cyclin dependent kinase 2)
- SRSF5 (serine and arginine rich splicing factor 5)
- EGFR (epidermal growth factor receptor)
- NPM1 (nucleophosmin 1)
- RBMXL3 (RBMX like 3)
- SRSF1 (serine and arginine rich splicing factor 1)
- SART3 (spliceosome associated factor 3, U4/U6 recycling protein)

Set: Human papillomavirus type 34 early protein (gene: E2)
